# smooth endoplasmic reticulum

Organism: Sus scrofa
Source: Gene Ontology annotations
Aspect: cellular component
Evidence codes: IBA biological aspect of ancestor; IEA electronic annotation

The smooth endoplasmic reticulum (smooth ER or SER) has no ribosomes attached to it. The smooth ER is the recipient of the proteins synthesized in the rough ER. Those proteins to be exported are passed to the Golgi complex, the resident proteins are returned to the rough ER and the lysosomal proteins after phosphorylation of their mannose residues are passed to the lysosomes. Glycosylation of the glycoproteins also continues. The smooth ER is the site of synthesis of lipids, including the phospholipids. The membranes of the smooth ER also contain enzymes that catalyze a series of reactions to detoxify both lipid-soluble drugs and harmful products of metabolism. Large quantities of certain compounds such as phenobarbital cause an increase in the amount of the smooth ER.

Genes annotated directly (3):
- RYR1 (ryanodine receptor 1): located in, IEA | is active in, IBA
- RYR2 (ryanodine receptor 2): is active in, IBA
- RYR3 (ryanodine receptor 3): is active in, IBA

Genes annotated directly: located in, IEA (5):
PSEN1, DMTN, SYVN1, TH, JPH4

Further genes annotated to more specific terms (7):
- FTCD (formimidoyltransferase cyclodeaminase)
- STX17 (syntaxin 17)
- PGRMC1 (progesterone receptor membrane component 1)
- TTYH1 (tweety family member 1)
- PGRMC2 (progesterone receptor membrane component 2)
- AQP8 (aquaporin 8)
- CYB5D2 (cytochrome b5 domain containing 2)

Identifier: GO:0005790
Synonyms: SER; smooth ER
Parent terms: is a endoplasmic reticulum
Child terms with annotated genes: smooth endoplasmic reticulum membrane (7)
